# GOCC_HISTONE_LOCUS_BODY

Organism: Mus musculus
Source: MSigDB 2026.2.Mm, GO cellular component

histone locus body

Members (5):
Ice2, Zc3h8, Ell, Cramp1, Ice1

Exact source: GO:0035363
